# Lisinopril dihydrate

Organism: Homo sapiens
Source: DSigDB
Evidence: PubChem bioassay activity

Targets (1):
- ABCB1 (ATP binding cassette subfamily B member 1)
